# cannabis abuse

Organism: Homo sapiens
Source: Rat Genome Database disease ontology annotations
Evidence codes: EXP inferred from experiment; IAGP association of genotype and phenotype; IDA direct assay; IEP expression pattern; ISO sequence orthology

A substance abuse that involves the recurring use of cannabis despite negative consequences.

Genes annotated directly (19):
- NRG1 (neuregulin 1): IEP PMID:30799217
- GCC1 (GRIP and coiled-coil domain containing 1): EXP from CTD PMID:17205118
- SCARB1 (scavenger receptor class B member 1): EXP from CTD PMID:17205118
- NTRK2 (neurotrophic receptor tyrosine kinase 2): ISO PMID:22083592
- COMT (catechol-O-methyltransferase): IDA PMID:33781176 | onset, IAGP PMID:30790675 | susceptibility, IAGP PMID:19259017
- GRIA2 (glutamate ionotropic receptor AMPA type subunit 2): ISO PMID:21187978
- FDFT1 (farnesyl-diphosphate farnesyltransferase 1): EXP from CTD PMID:17205118
- CALM2 (calmodulin 2): EXP from CTD PMID:17205118
- CALM1 (calmodulin 1): EXP from CTD PMID:17205118
- AKT1 (AKT serine/threonine kinase 1): EXP from CTD PMID:21041608
- NGF (nerve growth factor): IEP PMID:18774699
- BCHE (butyrylcholinesterase): IEP PMID:30707402
- BDNF (brain derived neurotrophic factor): ISO PMID:22083592
- APOL2 (apolipoprotein L2): EXP from CTD PMID:17205118
- DRD4 (dopamine receptor D4): susceptibility, IAGP PMID:33544778
- GRIN2B (glutamate ionotropic receptor NMDA type subunit 2B): ISO PMID:21187978
- CNR1 (cannabinoid receptor 1): EXP from CTD PMID:19016476; ISO PMID:21187978
- CAMK2B (calcium/calmodulin dependent protein kinase II beta): EXP from CTD PMID:17205118
- ABCB1 (ATP binding cassette subfamily B member 1): EXP from CTD PMID:19625010

Further genes annotated to more specific terms (1):
- TRPV1 (transient receptor potential cation channel subfamily V member 1)

Identifier: DOID:9505
Synonyms: cannabis related disorder; cannabis use disorder; hashish abuse; marihuana abuse; marijuana abuse
Parent terms: is a substance abuse
Child terms with annotated genes: Cannabinoid Hyperemesis Syndrome (1)
